P00057 Wnt signaling pathway
Homo sapiens, miEAA, miRWalk Pathways mature

microRNAs (214):
hsa-miR-505-5p, hsa-miR-27b-5p, hsa-miR-17-5p, hsa-miR-18a-3p, hsa-miR-376c-3p, hsa-miR-30c-5p, hsa-miR-192-5p, hsa-miR-31-3p, hsa-miR-421, hsa-miR-34b-5p, hsa-let-7c-5p, hsa-miR-29a-3p, hsa-miR-769-5p, hsa-miR-376a-5p, hsa-miR-128-3p, hsa-miR-184, hsa-let-7b, hsa-miR-34c-5p, hsa-miR-100-5p, hsa-miR-181a-5p, hsa-miR-221-3p, hsa-miR-194-5p, hsa-miR-196b-5p, hsa-miR-150-5p, hsa-miR-505-3p,
hsa-miR-342-3p, hsa-miR-135a-5p, hsa-miR-98-5p, hsa-miR-32-5p, hsa-miR-485-5p, hsa-miR-338-3p, hsa-miR-124-3p, hsa-miR-10a-5p, hsa-miR-769-3p, hsa-miR-15b-5p, hsa-miR-19b-3p, hsa-miR-181b-5p, hsa-miR-615-3p, hsa-miR-455-3p, hsa-miR-205-5p, hsa-miR-138-5p, hsa-miR-532-3p, hsa-miR-449b-5p, hsa-let-7i-5p, hsa-miR-483-3p, hsa-let-7e-5p, hsa-miR-126-5p, hsa-miR-16-1-3p, hsa-miR-214-3p, hsa-miR-27b-3p,
hsa-miR-24-3p, hsa-miR-301a-3p, hsa-miR-1303, hsa-miR-296-3p, hsa-miR-15a-5p, hsa-miR-29b-3p, hsa-miR-146a-5p, hsa-miR-520b-3p, hsa-miR-137-3p, hsa-miR-380-5p, hsa-miR-196a-5p, hsa-miR-376b-3p, hsa-miR-328-3p, hsa-let-7c, hsa-miR-1285-3p, hsa-miR-302a-3p, hsa-miR-92b-3p, hsa-miR-125b-5p, hsa-miR-652-3p, hsa-miR-302c-3p, hsa-miR-155-5p, hsa-miR-1226-3p, hsa-miR-590-3p, hsa-miR-223-3p, hsa-miR-1226-5p,
hsa-miR-130b-5p, hsa-miR-376a-3p, hsa-miR-204-5p, hsa-miR-215-5p, hsa-miR-181d-5p, hsa-miR-23a-3p, hsa-miR-211-5p, hsa-miR-106b-5p, hsa-miR-191-5p, hsa-miR-147a, hsa-miR-1-3p, hsa-miR-340-3p, hsa-miR-484, hsa-miR-103a-3p, hsa-miR-877-3p, hsa-miR-203a-3p, hsa-miR-181c-5p, hsa-miR-628-3p, hsa-miR-605-5p, hsa-miR-132-3p, hsa-miR-10b-5p, hsa-let-7d-5p, hsa-miR-548b-3p, hsa-miR-340-5p, hsa-miR-107,
hsa-let-7a-5p, hsa-miR-451a, hsa-miR-320c, hsa-miR-106a-5p, hsa-miR-135b-5p, hsa-miR-186-5p, hsa-miR-30a-5p, hsa-miR-612, hsa-miR-23b-3p, hsa-let-7f-5p, hsa-miR-149-5p, hsa-let-7e, hsa-miR-183-5p, hsa-miR-671-5p, hsa-miR-429, hsa-let-7g-5p, hsa-miR-30a-3p, hsa-miR-542-5p, hsa-miR-200b-3p, hsa-miR-361-3p, hsa-miR-1260b, hsa-miR-197-3p, hsa-miR-218-5p, hsa-miR-7-5p, hsa-miR-27a-3p,
hsa-miR-25-3p, hsa-miR-19a-3p, hsa-miR-96-5p, hsa-miR-21-5p, hsa-miR-760, hsa-miR-148b-3p, hsa-miR-141-3p, hsa-miR-130b-3p, hsa-miR-101-3p, hsa-miR-181a-2-3p, hsa-miR-199a-5p, hsa-miR-378a-3p, hsa-miR-877-5p, hsa-miR-148a-3p, hsa-miR-200c-3p, hsa-miR-503-5p, hsa-miR-125a-5p, hsa-miR-142-3p, hsa-miR-20a-5p, hsa-miR-92a-3p, hsa-miR-30b-5p, hsa-miR-185-5p, hsa-miR-33a-5p, hsa-miR-296-5p, hsa-miR-1229-3p,
hsa-miR-24-2-5p, hsa-miR-199a-3p, hsa-miR-935, hsa-miR-200a-3p, hsa-miR-224-5p, hsa-miR-195-5p, hsa-miR-9-5p, hsa-miR-202-3p, hsa-miR-31-5p, hsa-miR-423-3p, hsa-miR-22-3p, hsa-miR-449a, hsa-miR-17-3p, hsa-miR-29c-3p, hsa-miR-126-3p, hsa-miR-320b, hsa-miR-330-5p, hsa-miR-26b-5p, hsa-miR-222-3p, hsa-miR-454-3p, hsa-miR-940, hsa-miR-337-3p, hsa-miR-342-5p, hsa-miR-374a-5p, hsa-miR-504-5p,
hsa-miR-375-3p, hsa-miR-608, hsa-miR-130a-3p, hsa-miR-16-5p, hsa-miR-335-5p, hsa-miR-744-5p, hsa-miR-34a-5p, hsa-miR-30d-5p, hsa-mir-31, hsa-miR-423-5p, hsa-miR-122-5p, hsa-miR-424-5p, hsa-miR-26a-5p, hsa-miR-374b-5p, hsa-miR-182-5p, hsa-miR-425-5p, hsa-miR-449c-5p, hsa-miR-140-5p, hsa-miR-19b-1-5p, hsa-miR-412-3p, hsa-miR-193b-3p, hsa-miR-93-5p, hsa-miR-324-5p, hsa-miR-744-3p, hsa-miR-216b-5p,
hsa-miR-320a-3p, hsa-miR-657, hsa-miR-18a-5p, hsa-miR-1301-3p, hsa-miR-324-3p, hsa-miR-331-3p, hsa-miR-1914-5p, hsa-miR-365a-3p, hsa-miR-34b-3p, hsa-miR-589-3p, hsa-miR-145-5p, hsa-miR-450a-5p, hsa-let-7b-5p, hsa-miR-210-3p
